nuclear-transcribed mRNA catabolic process, non-stop decay
Schizosaccharomyces pombe, Gene Ontology annotations

The chemical reactions and pathways resulting in the breakdown of the transcript body of a nuclear-transcribed mRNA that is lacking a stop codon.

Identifier: GO:0070481
Synonyms: non-stop decay; non-stop mRNA decay; nonstop mRNA decay; nuclear-transcribed mRNA breakdown, non-stop decay; nuclear-transcribed mRNA catabolism, non-stop decay; nuclear-transcribed mRNA degradation, non-stop decay
Parent terms: is a nuclear-transcribed mRNA catabolic process
Aspect: biological process
Evidence codes: IBA biological aspect of ancestor; IEA electronic annotation; ISO sequence orthology

Genes annotated directly (2):
- dom34 (translation release factor eRF1 family protein): involved in, IEA; ISO
- csl4 (exosome subunit Csl4): involved in, ISO; IBA

Genes annotated directly: involved in, ISO (13):
- ski2 (Ski complex RNA helicase Ski2)
- rrp46 (exosome subunit Rrp46)
- rrp42 (exosome subunit Rrp42)
- dis3 (3'-5' exoribonuclease subunit Dis3)
- rrp43 (exosome subunit Rrp43)
- ski3 (Ski complex TPR repeat subunit Ski3)
- rrp40 (exosome subunit Rrp40)
- mtr3 (exosome complex component mtr3)
- rrp45 (exosome subunit Rrp45)
- rrp41 (exosome 3'-5' phosphorolytic exoribonuclease Rrp41)
- rec14 (Ski complex WD repeat subunit Ski8)
- rrp4 (exosome subunit Rrp4)
- ski7 (ski complex-interacting GTPase)
